Organism: Homo sapiens
Source: Enrichr library Rare Diseases AutoRIF Gene Lists
Set type: genes associated with a disease
Resource: https://amp.pharm.mssm.edu/geneshot/

Genes (185):
FRAS1, CTNNA3, KRT85, CACNA1C, MYL11, PALM, RNF32, GLI3, FH, FRS2, IFT80, HOXA4, OFD1, GRB2, DLX2, NAV1, HOXD1, SP7, KRT74, BMP2, HOXC13, TWIST1, STAR, LOX, MUSK,
FGF19, HOXD12, MBP, TRIO, FBXW4, NOM1, PORCN, PROK2, EVX2, ADAMTS5, BMP1, CBL, DKK1, RAB23, LRP4, REN, IRF6, CASP8, IFT38, FGFR4, ACD, SPP1, NEK1, MAPK1, PIK3CA,
KCNH2, GLI2, CASQ2, WNT3A, PRKCA, FGF2, MAP3K1, WNT5B, MMUT, WNT5A, FOXE1, TGFB3, ALX4, FGFR1, OLAH, IDS, ABR, VCAN, TRPM2, FERD3L, STK36, KCNJ2, RHOA, SLA, COL7A1,
SUFU, ARC, CPLANE1, RIPK4, RUNX2, PROKR2, TCF12, CTNND2, C3, FAS, SCN5A, DHPS, PTPN11, CACNA1D, FGF8, HOXD13, LBR, RYR1, MSC, GJA1, CAV1, BRCA2, RYR2, CHAT, EVC2,
COL3A1, CA2, BRCA1, HOXD8, RYR3, HOXA13, ALPL, EPHA7, FGF4, DYNC2H1, ADAMTS20, FGF9, GLI1, BTRC, BAX, HOXD3, CDH3, KCNQ1, HOXD10, SPARC, ANG, DLX5, HAND2, SHANK3, GPC3,
TFAP2A, FGF1, CDA, LMBR1, C5, CASP9, CDK5, COL2A1, EFNB1, CNTNAP2, CACNA1S, AKAP5, FGF7, LRP5, PKP2, TGFB1, PRICKLE1, CDAN1, MTHFR, ANKH, PTBP2, SMAD1, CASP3, GRIP1, GEM,
EPG5, TAFAZZIN, EGF, COIL, HOXD11, FREM1, SHH, FLNA, FBLN1, EGFR, CRH, FOS, SLC2A1, ACE, FGF10, POLE, FBN1, AKT3, EVC, PIK3R2, PTER, STS, ADAMTS9, WDR35, FGFR2,
CBS, DVL2, DLX1, SOST, LRP6, FGFR3, SMOC1, IKZF1, MSX2, IHH

Gene list: Syndactyly type 1
